GO term: negative regulation of neuron maturation
Species: Danio rerio
Database: Gene Ontology annotations
Description: Any process that stops, prevents, or reduces the frequency, rate or extent of neuron maturation.
Identifier: GO:0014043
Synonyms: down regulation of neuron maturation; down-regulation of neuron maturation; downregulation of neuron maturation
Parent terms: is a regulation of neuron maturation; is a negative regulation of cell maturation
Regulates: negatively regulates neuron maturation
Aspect: biological process
Evidence codes: IMP mutant phenotype

Genes annotated directly (1):
- rest (RE1-silencing transcription factor): acts upstream of or within, IMP PMID:25769695
